Set: cell-cell contact zone
Species: Homo sapiens
Database: Harmonizome dataset GO Cellular Component Annotations 2025
Description: Extended zone of intimate apposition between two cells containing one or more types of intercellular junctions, e.g., the intercalated disk of muscle. (Gene Ontology, GO_0044291)
Link: http://amigo.geneontology.org/amigo/term/GO:0044291
Set type: cellular component
Association: gene-cellular component associations from curated gene annotations
Measurement: association by literature curation

Genes (49):
AFDN, AHNAK, AJAP1, AKAP6, ANK2, ANK3, ATP1B1, ATP2A2, BAIAP2L2, CADM4, CDH2, CXADR, DES, DLG1, DSC3, DSG2, DSPP, FGF13, FGFRL1, FLCN, FLOT1, FLOT2, FXYD1, GJA1, GJA5,
GJD3, JAM2, JAM3, JUP, KCNA5, OBSL1, OPALIN, PGM5, PIK3CA, PKN1, PKP2, PKP4, RANGRF, RAP2B, RAP2C, SCN1B, SCN4B, SCN5A, SLC8A1, TIAM1, TJP2, TMEM65, VCL, YWHAH
